dipeptidyl-peptidase activity
Caenorhabditis elegans, Gene Ontology annotations

Catalysis of the hydrolysis of N-terminal dipeptides from a polypeptide chain.

Identifier: GO:0008239
Parent terms: is a exopeptidase activity
Aspect: molecular function
Evidence codes: IBA biological aspect of ancestor; IDA direct assay; IEA electronic annotation

Genes annotated directly (4):
- dpf-1 (Dipeptidyl peptidase family member 1): enables, IBA
- dpf-2 (Dipeptidyl peptidase family member 2): enables, IBA
- dpf-3 (Dipeptidyl Peptidase Four (IV) family): enables, IDA (has input wago-1; has input ppw-2) PMID:33852894; IBA
- dpt-1 (Dipeptidyl peptidase 3): enables, IEA; IBA
